# fatty acid biosynthetic process

Organism: Mus musculus
Source: Gene Ontology annotations
Aspect: biological process
Evidence codes: IBA biological aspect of ancestor; IDA direct assay; IEA electronic annotation; IGI genetic interaction; IMP mutant phenotype; ISO sequence orthology; ISS sequence or structural similarity; TAS traceable author statement

The chemical reactions and pathways resulting in the formation of a fatty acid, any of the aliphatic monocarboxylic acids that can be liberated by hydrolysis from naturally occurring fats and oils. Fatty acids are predominantly straight-chain acids of 4 to 24 carbon atoms, which may be saturated or unsaturated; branched fatty acids and hydroxy fatty acids also occur, and very long chain acids of over 30 carbons are found in waxes.

Genes annotated directly (38):
- Scp2 (sterol carrier protein 2, liver): acts upstream of or within, IGI with Fabp1 (occurs in liver) PMID:27940000 | involved in, IDA PMID:11734571
- Scd1 (stearoyl-Coenzyme A desaturase 1): acts upstream of or within, IMP PMID:12815040 | involved in, IEA
- Abcd3 (ATP-binding cassette, sub-family D member 3): involved in, ISS; IEA; ISO
- Tmem135 (transmembrane protein 135): involved in, IMP PMID:36599953
- Acot8 (acyl-CoA thioesterase 8): involved in, IDA PMID:11734571
- Ehhadh (enoyl-Coenzyme A, hydratase/3-hydroxyacyl Coenzyme A dehydrogenase): involved in, IMP PMID:34651140
- Armc5 (armadillo repeat containing 5): acts upstream of or within, IMP PMID:39491648
- Hnf1a (HNF1 homeobox A): acts upstream of or within, IMP PMID:10852923
- Fabp1 (fatty acid binding protein 1, liver): acts upstream of or within, IGI with Scp2 (occurs in liver) PMID:27940000; IMP PMID:30910689
- Elovl5 (ELOVL fatty acid elongase 5): involved in, IMP PMID:18838740; IMP PMID:35933444
- Abcd2 (ATP-binding cassette, sub-family D member 2): involved in, IGI with Abcd1 PMID:16223892
- Pla2g1b (phospholipase A2, group IB, pancreas): involved in, ISO; IEA
- Acsm4 (acyl-CoA synthetase medium-chain family member 4): involved in, IBA; IEA
- Acox1 (acyl-Coenzyme A oxidase 1, palmitoyl): involved in, IDA PMID:11734571; IMP PMID:8798738
- Acsl1 (acyl-CoA synthetase long-chain family member 1): involved in, IMP PMID:34813948
- Acsm1 (acyl-CoA synthetase medium-chain family member 1): acts upstream of or within, IDA PMID:11470804 | involved in, IBA; IEA
- Acacb (acetyl-Coenzyme A carboxylase beta): acts upstream of or within, IMP PMID:17210641 | involved in, IEA; IBA
- Acly (ATP citrate lyase): involved in, IBA; ISO; IEA
- Oxsm (3-oxoacyl-ACP synthase, mitochondrial): involved in, IEA; IBA
- Fasn (fatty acid synthase): acts upstream of or within, IDA PMID:22331133 | involved in, IEA; IBA; ISO
- Acaca (acetyl-Coenzyme A carboxylase alpha): involved in, IDA PMID:20952656; IEA; IBA; ISO
- Scd4 (stearoyl-coenzyme A desaturase 4): acts upstream of or within, IDA PMID:12815040 | involved in, IEA
- Acaa1a (acetyl-Coenzyme A acyltransferase 1A): involved in, IDA PMID:11734571; IGI with Acaa1b PMID:15043762
- Acsl3 (acyl-CoA synthetase long-chain family member 3): involved in, ISO
- Elovl2 (ELOVL fatty acid elongase 2): involved in, IDA PMID:11734571; IDA PMID:12371743
- Cbr4 (carbonyl reductase 4): involved in, ISS; IBA; IEA; ISO
- Acsm2 (acyl-CoA synthetase medium-chain family member 2): involved in, IBA; IEA
- Acsl4 (acyl-CoA synthetase long-chain family member 4): involved in, IMP PMID:38016515
- Mlycd (malonyl-CoA decarboxylase): involved in, IEA; ISS; IBA; ISO
- Abcd1 (ATP-binding cassette, sub-family D member 1): involved in, IGI with Abcd2 PMID:16223892
- Fads2 (fatty acid desaturase 2): involved in, IDA PMID:11734571; IMP PMID:19172737; IMP PMID:19351970; IMP PMID:32272092; 1 more
- Hsd17b4 (hydroxysteroid (17-beta) dehydrogenase 4): involved in, IMP PMID:10748062; IDA PMID:11734571; IMP PMID:16484321
- Acsm5 (acyl-CoA synthetase medium-chain family member 5): involved in, IBA; IEA
- Fads1 (fatty acid desaturase 1): involved in, IMP PMID:19351970; IMP PMID:22534642; IEA
- Acaa1b (acetyl-Coenzyme A acyltransferase 1B): involved in, IGI with Acaa1a PMID:15043762
- Acsm3 (acyl-CoA synthetase medium-chain family member 3): acts upstream of or within, IDA PMID:11470804 | involved in, IBA; IEA
- Nr1h3 (nuclear receptor subfamily 1, group H, member 3): involved in, TAS PMID:11090130
- Hsd17b8 (hydroxysteroid 17-beta dehydrogenase 8): involved in, ISS; IBA; IEA; ISO

Genes annotated directly: involved in, IBA (4):
Lipg Pnlip Pnliprp1 Pnliprp2

Genes annotated directly: acts upstream of or within, ISO (4):
Ubr4, Sirt2, Klhl25, Kat2b

Genes annotated directly: involved in, IEA (16):
- Elovl7 (ELOVL fatty acid elongase 7)
- Ndufab1 (NADH:ubiquinone oxidoreductase subunit AB1)
- Hacd1 (3-hydroxyacyl-CoA dehydratase 1)
- Fads2b (fatty acid desaturase 2B)
- Hacd2 (3-hydroxyacyl-CoA dehydratase 2)
- Scd2 (stearoyl-Coenzyme A desaturase 2)
- Fads3 (fatty acid desaturase 3)
- Elovl6 (ELOVL fatty acid elongase 6)
- Elovl1 (ELOVL fatty acid elongase 1)
- Hacd4 (3-hydroxyacyl-CoA dehydratase 4)
- Hacd3 (3-hydroxyacyl-CoA dehydratase 3)
- Hsd17b12 (hydroxysteroid (17-beta) dehydrogenase 12)
- Scd3 (stearoyl-coenzyme A desaturase 3)
- Tecr (trans-2,3-enoyl-CoA reductase)
- Elovl4 (ELOVL fatty acid elongase 4)
- Pecr (peroxisomal trans-2-enoyl-CoA reductase)

Genes annotated directly: involved in, IBA; IEA; ISO (4):
Mcat, Lipc, Lpl, Acsf3

Further genes annotated to more specific terms (53):
Abhd2, Abhd3, Acot7, Acsbg1, Acsbg2, Acss1, Acss2, Alox12, Alox12b, Alox15, Alox5, Alox8, Aloxe3, Asah2, Cd74, Cthrc1, Daglb, Decr2, Elovl3, Gstm1, Gstm2, Gstm4, Gstm7, Gstp1, Gstp2,
Gstp3, Hpgds, Lias, Lipt2, Ltc4s, Mif, Myo5a, Olah, Pla2g10, Pla2g4a, Pla2g4f, Plp1, Pnpla8, Prxl2b, Ptgds, Ptges, Ptges2, Ptges3, Ptges3l, Ptgis, Ptgs1, Ptgs2, Qki, Sco1, Sigmar1,
Sphk1, Tbxas1, Tecrl

Identifier: GO:0006633
Synonyms: fatty acid anabolism; fatty acid biosynthesis; fatty acid formation; fatty acid synthesis
Parent terms: is a fatty acid metabolic process; is a lipid biosynthetic process; is a monocarboxylic acid biosynthetic process
Child terms with annotated genes: unsaturated fatty acid biosynthetic process (43); lipoate biosynthetic process (2); fatty acid elongation (15); long-chain fatty acid biosynthetic process (23); very long-chain fatty acid biosynthetic process (13); short-chain fatty acid biosynthetic process (3); medium-chain fatty acid biosynthetic process (5); monounsaturated fatty acid biosynthetic process (4)
